Organism: Mus musculus
Source: Alliance of Genome Resources disease annotations
Evidence codes: IEA electronic annotation

Associated genes (11):
- Icam1 (intercellular adhesion molecule 1): marker via orthology, IEA based on Icam1 (Rno)
- Edn1 (endothelin 1): implicated via orthology, IEA based on EDN1 (Hsa)
- Sele (selectin, endothelial cell): marker via orthology, IEA based on Sele (Rno)
- Abca1 (ATP-binding cassette, sub-family A member 1): marker via orthology, IEA based on ABCA1 (Hsa)
- Apoe (apolipoprotein E): implicated via orthology, IEA based on Apoe (Rno)
- Ppbp (pro-platelet basic protein): marker via orthology, IEA based on PPBP (Hsa)
- Myocd (myocardin): marker via orthology, IEA based on MYOCD (Hsa)
- Vcam1 (vascular cell adhesion molecule 1): marker via orthology, IEA based on Vcam1 (Rno)
- Capn1 (calpain 1): marker via orthology, IEA based on Capn1 (Rno)
- Il33 (interleukin 33): marker via orthology, IEA based on IL33 (Hsa)
- Ldlr (low density lipoprotein receptor): implicated via orthology, IEA based on Ldlr (Rno)

Disease: aortic atherosclerosis
An atherosclerosis of the aorta.
Identifier: DOID:10230
Synonyms: atherosclerosis of aorta
Parent terms: is a atherosclerosis; is a aortic disease
